# serotonin:sodium:chloride symporter activity

Organism: Gallus gallus
Source: Gene Ontology annotations
Aspect: molecular function
Evidence codes: IBA biological aspect of ancestor; IEA electronic annotation

Enables the transfer of a solute or solutes from one side of a membrane to the other according to the reaction: serotonin(out) + Na+(out) + Cl-(out) = serotonin(in) + Na+(in)+ Cl-(in).

Genes annotated directly (4):
- LOC112533511 (sodium-dependent serotonin transporter-like): enables, IBA
- SLC18A2 (solute carrier family 18 member A2): enables, IBA
- SLC6A4 (solute carrier family 6 member 4): enables, IEA; IBA
- A0A8V0Z2H4: enables, IBA

Identifier: GO:0005335
Synonyms: serotonin transmembrane transporter activity; sodium/serotonin symporter activity
Parent terms: is a monoamine transmembrane transporter activity; is a sodium:chloride symporter activity
